Organism: Canis lupus familiaris
Source: Gene Ontology annotations
Aspect: cellular component
Evidence codes: IBA biological aspect of ancestor; IEA electronic annotation

Genes annotated directly (1):
- CCBE1 (collagen and calcium binding EGF domains 1): part of, IBA

Genes annotated directly: part of, IBA; IEA (5):
COL4A5 COL4A3 COL4A1 COL4A2 COL4A4

GO term: collagen type IV trimer
A collagen heterotrimer containing type IV alpha chains; [alpha1(IV)]2alpha2(IV) trimers are commonly observed, although more type IV alpha chains exist and may be present in type IV trimers; type IV collagen triple helices associate to form 3 dimensional nets within basement membranes.
Identifier: GO:0005587
Parent terms: is a network-forming collagen trimer; part of chicken-wire-like collagen network
